Organism: Homo sapiens
Source: Harmonizome dataset CTD Gene-Disease Associations
Set type: disease
Association: gene-disease associations by manual literature curation
Measurement: association by literature curation

Genes (139):
HP, AKR1B1, ALDH2, CASP3, CAT, MAPK3, TGFB1, IL1B, MMP2, MAPK1, TNF, CAV1, NOS2, MPO, INS, MMP9, IL6, NOS3, GSR, SOD2, PRKAA1, BAX, EDN1, ALB, CASP8,
AGT, NFKBIA, LEP, TLR4, HMOX1, CYBA, ADIPOQ, AGER, IRS1, IFNG, CASP9, SPHK1, MAPK9, EP300, S100B, DDIT3, ACE, BCL2, GPX1, PTGS2, VEGFA, PRKCA, INSR, CRP, ALAD,
SOD1, XDH, ICAM1, AKT1, CYP2E1, APP, NFE2L2, RAC1, CYBB, HSPB1, TXN, LHB, CCL2, SLC2A4, HMGCR, RELA, PPARA, IL12B, ATF4, AHR, CREB1, AIFM1, ERN1, PRKCD, MAP3K5,
PARP1, NOS1, KDR, SIRT1, MTOR, BCL2L1, IL10, B2M, NOX4, NGF, CCN2, MMP1, CDKN1A, PLAT, IL5, FOS, SOD3, CXCL8, G6PC1, HIF1A, PPARGC1A, STAT3, FAS, PIK3R1, NQO1,
PPARG, CDH1, TNFSF10, SMAD3, RHOA, IGF1, FTH1, SMAD4, FN1, TP53, JUN, AGTR1, EIF4EBP1, NCF1, MAPK8, IKBKB, PCK1, POU5F1, XBP1, ESR1, SLC22A2, GSK3B, MMP3, NTS, CYP1A1,
CXCL2, SPP1, COL1A2, UCP1, MME, ATF6, GFAP, NDUFA13, REN, NCF2, MT2A, HSPA5, HSF1, SLC2A1

Set: Diabetes Complications
Link: http://ctdbase.org/detail.go?type=disease&acc=MESH:D048909
